congenital myopathy 17
Rattus norvegicus, Rat Genome Database disease ontology annotations

A congenital myopathy that is characterized by hypotonia and respiratory insufficiency present at birth with associated with high diaphragmatic dome on imaging and that has material basis in homozygous mutation in the MYOD1 gene on chromosome 11p15.

Identifier: DOID:0081349
Synonyms: CMYO17; CMYP17; congenital myopathy with diaphragmatic defects, respiratory insufficiency, and dysmorphic facies; MYOD1-RELATED CONDITION; MYODRIF; MYOPATHY, CONGENITAL, DUE TO MYOD1 DEFICIENCY
Parent terms: is a autosomal recessive disease; is a congenital myopathy; is a respiratory failure; is a Facies
Evidence codes: ISO sequence orthology

Genes annotated directly (1):
- Myod1 (myogenic differentiation 1): ISO from OMIM; ISO from ClinVar PMID:25741868
